Organism: Homo sapiens
Source: Harmonizome dataset DisGeNET Gene-Disease Associations
Set type: disease
Association: gene-disease associations curated from genetic association studies
Measurement: genetic association by data aggregation from genome-wide association and other genetic association studies

Genes (7):
- CLRN1 (clarin 1)
- DGUOK (deoxyguanosine kinase)
- DKK1 (dickkopf Wnt signaling pathway inhibitor 1)
- GJB6 (gap junction protein beta 6)
- TBL1X (transducin beta like 1 X-linked)
- TBL1Y (transducin beta like 1 Y-linked)
- TECTA (tectorin alpha)

Set: Adult Onset Sensorineural Hearing Impairment
The presence of sensorineural deafness with late onset. (Human Phenotype Ontology, HP_0008615)
Link: https://www.disgenet.org/browser/0/1/0/C4021534
